Organism: Homo sapiens
Source: miEAA, NPInter mature

microRNAs (11):
- hsa-miR-4325
- hsa-miR-29a-3p
- hsa-miR-148a-3p
- hsa-miR-198
- hsa-miR-152-3p
- hsa-miR-520a-3p
- hsa-miR-148b-3p
- hsa-miR-1264
- hsa-miR-1909-3p
- hsa-miR-942-5p
- hsa-miR-525-3p

microRNA set: C8A
